Organism: Candida parapsilosis CDC317
Source: Gene Ontology annotations
Aspect: molecular function
Evidence codes: IEA electronic annotation

Genes annotated directly (1):
- CNT (Cntp): enables, IEA

GO term: nucleoside transmembrane transporter activity
Enables the transfer of a nucleoside, a nucleobase linked to either beta-D-ribofuranose (ribonucleoside) or 2-deoxy-beta-D-ribofuranose, (a deoxyribonucleotide) from one side of a membrane to the other.
Identifier: GO:0005337
Parent terms: is a nucleobase-containing compound transmembrane transporter activity; is a carbohydrate derivative transmembrane transporter activity
